Organism: Macaca mulatta
Source: Gene Ontology annotations
Aspect: molecular function
Evidence codes: IBA biological aspect of ancestor; IEA electronic annotation

Genes annotated directly (3):
- LOC694255 (uncharacterized LOC694255): enables, IBA
- PTEN (phosphatase and tensin homolog): enables, IEA; IBA
- PTPRQ (protein tyrosine phosphatase receptor type Q): enables, IEA

GO term: phosphatidylinositol-3,4,5-trisphosphate 3-phosphatase activity
Catalysis of the reaction: phosphatidylinositol-3,4,5-trisphosphate + H2O = phosphatidylinositol-4,5-bisphosphate + phosphate.
Identifier: GO:0016314
Synonyms: PI(3)P 3-phosphatase activity; PI(3,4,5)P3 3-phosphatase activity; PtdIns(3,4,5)P3 3-phosphatase activity
Parent terms: is a phosphatidylinositol trisphosphate phosphatase activity
